# palmitoyltransferase complex

Organism: Homo sapiens
Source: Harmonizome dataset GO Cellular Component Annotations 2015
Set type: cellular component

A protein complex with palmitoyltransferase activity. (Gene Ontology, GO_0002178)

Genes (8):
GOLGA7, ORMDL3, SPTLC1, SPTLC2, SPTLC3, SPTSSA, SPTSSB, ZDHHC9

Link: http://amigo.geneontology.org/amigo/term/GO:0002178
